Organism: Homo sapiens
Source: Human Protein Atlas

Genes (427):
- ABHD11: (cell type enhanced, 166.9 nCPM)
- ABHD17A: (cell type enhanced, 160.7 nCPM)
- ABRACL: (cell type enhanced, 933.4 nCPM)
- ACTB: (cell type enhanced, 22056.0 nCPM)
- ACTR3 (actin related protein 3): (cell type enhanced, 1193.1 nCPM)
- ADPRH: (cell type enhanced, 37.1 nCPM)
- ALOX12 (arachidonate 12-lipoxygenase, 12S type): (group enriched, 265.8 nCPM)
- ANGPT1: (cell type enhanced, 636.7 nCPM)
- ANK1: (cell type enhanced, 441.9 nCPM)
- ANKLE1: (group enriched, 14.9 nCPM)
- ARHGAP11A: (cell type enhanced, 3.1 nCPM)
- ARHGDIB: (cell type enhanced, 1335.2 nCPM)
- ARMCX6: (cell type enhanced, 18.5 nCPM)
- ARPC1B: (cell type enhanced, 1755.6 nCPM)
- ARPC4: (cell type enhanced, 43.3 nCPM)
- ARPC4-TTLL3: (cell type enhanced, 24.7 nCPM)
- ARPC5: (cell type enhanced, 2077.0 nCPM)
- ASPM: (cell type enhanced, 172.3 nCPM)
- ATG4D: (cell type enhanced, 136.0 nCPM)
- ATOSB: (cell type enhanced, 111.3 nCPM)
- ATP6V0A2: (cell type enhanced, 174.4 nCPM)
- BAK1: (cell type enhanced, 61.8 nCPM)
- BIN2: (cell type enhanced, 531.6 nCPM)
- BIRC5: (cell type enhanced, 121.8 nCPM)
- BOLA2-SMG1P6: (cell type enhanced, 12.4 nCPM)
- BORCS8: (cell type enhanced, 6.2 nCPM)
- BPIFB3: (group enriched, 6.2 nCPM)
- BRCA1: (cell type enhanced, 147.3 nCPM)
- BRCA2: (cell type enhanced, 120.3 nCPM)
- BRIP1: (cell type enhanced, 177.1 nCPM)
- BTBD6: (cell type enhanced, 204.0 nCPM)
- BTK: (cell type enhanced, 309.1 nCPM)
- BUB1: (cell type enhanced, 67.6 nCPM)
- BUB1B (BUB1 mitotic checkpoint serine/threonine kinase B): (cell type enhanced, 39.4 nCPM)
- C11orf21: (cell type enhanced, 74.2 nCPM)
- C11orf98: (cell type enhanced, 12.4 nCPM)
- C12orf75: (cell type enhanced, 1224.0 nCPM)
- C22orf39: (cell type enhanced, 74.2 nCPM)
- C3orf80: (cell type enhanced, 30.9 nCPM)
- C7orf25: (group enriched, 6.2 nCPM)
- CAMK1: (cell type enhanced, 333.8 nCPM)
- CARD19: (cell type enhanced, 315.3 nCPM)
- CAVIN2: (group enriched, 1873.0 nCPM)
- CBFA2T3 (CBFA2/RUNX1 partner transcriptional co-repressor 3): (cell type enhanced, 205.3 nCPM)
- CCDC175: (cell type enhanced, 182.9 nCPM)
- CCDC28B: (cell type enhanced, 309.1 nCPM)
- CCNA2: (cell type enhanced, 65.0 nCPM)
- CCNJ: (cell type enhanced, 43.3 nCPM)
- CD274: (cell type enhanced, 55.8 nCPM)
- CD38: (cell type enhanced, 278.9 nCPM)
- CD69: (cell type enhanced, 1084.5 nCPM)
- CD84: (cell type enhanced, 135.3 nCPM)
- CDC25A (cell division cycle 25A): (cell type enhanced, 20.4 nCPM)
- CDC45: (cell type enhanced, 40.1 nCPM)
- CDK2AP1: (cell type enhanced, 568.7 nCPM)
- CDK6: (cell type enhanced, 1460.4 nCPM)
- CDKN2D: (cell type enhanced, 2262.5 nCPM)
- CEACAM21 (CEA cell adhesion molecule 21): (cell type enhanced, 12.4 nCPM)
- CENPE: (cell type enhanced, 159.6 nCPM)
- CENPF: (cell type enhanced, 387.8 nCPM)
- CENPI: (cell type enhanced, 31.9 nCPM)
- CENPK: (cell type enhanced, 163.0 nCPM)
- CENPVL3: (cell type enhanced, 2.6 nCPM)
- CHEK1 (checkpoint kinase 1): (cell type enhanced, 87.2 nCPM)
- CKAP2L (cytoskeleton associated protein 2L): (cell type enhanced, 130.0 nCPM)
- CLEC1B: (group enriched, 432.7 nCPM)
- CLSPN: (cell type enhanced, 137.0 nCPM)
- CMAS: (group enriched, 525.4 nCPM)
- CMTM5: (group enriched, 1570.1 nCPM)
- CNN2: (cell type enhanced, 476.0 nCPM)
- CNRIP1: (cell type enhanced, 191.3 nCPM)
- COL6A5 (collagen type VI alpha 5 chain): (group enriched, 10.4 nCPM)
- CORO1A (coronin 1A): (cell type enhanced, 265.8 nCPM)
- CPAP: (cell type enhanced, 134.0 nCPM)
- CPNE2: (cell type enhanced, 105.1 nCPM)
- CRACD: (cell type enhanced, 679.8 nCPM)
- CRYGA: (cell type enhanced, 3.6 nCPM)
- CRYGD: (cell type enhanced, 5.2 nCPM)
- CSF1: (cell type enhanced, 451.5 nCPM)
- CTNNBL1: (cell type enhanced, 461.3 nCPM)
- CTSW: (cell type enhanced, 191.6 nCPM)
- CXCL11: (cell type enhanced, 18.5 nCPM)
- CYTL1: (group enriched, 271.3 nCPM)
- DCLRE1A: (group enriched, 80.4 nCPM)
- DENND6B: (cell type enhanced, 191.6 nCPM)
- DEPDC1 (DEP domain containing 1): (cell type enhanced, 45.0 nCPM)
- DFFB: (cell type enhanced, 80.4 nCPM)
- DIPK1B: (cell type enhanced, 74.2 nCPM)
- DLX1: (cell type enhanced, 6.2 nCPM)
- DMTN: (group enriched, 253.4 nCPM)
- DNA2: (cell type enhanced, 70.7 nCPM)
- DNMT3B: (cell type enhanced, 55.9 nCPM)
- DOK1: (cell type enhanced, 148.4 nCPM)
- DOK2: (cell type enhanced, 123.6 nCPM)
- DPPA4: (cell type enhanced, 82.4 nCPM)
- DSCC1: (cell type enhanced, 48.0 nCPM)
- DTD1: (cell type enhanced, 272.0 nCPM)
- DTL: (cell type enhanced, 117.8 nCPM)
- EHD3: (cell type enhanced, 105.1 nCPM)
- ELMO1: (cell type enhanced, 1805.9 nCPM)
- EMD: (cell type enhanced, 272.0 nCPM)
- EMID1: (cell type enhanced, 165.0 nCPM)
- ENSG00000258674: (group enriched, 6.2 nCPM)
- ENSG00000259784: (cell type enhanced, 12.4 nCPM)
- ENSG00000285245: (cell type enhanced, 15.0 nCPM)
- ENSG00000288796: (group enriched, 1112.7 nCPM)
- ENSG00000290318: (cell type enhanced, 6.2 nCPM)
- EPGN (epithelial mitogen): (cell type enhanced, 86.5 nCPM)
- EREG: (cell type enhanced, 1194.8 nCPM)
- ERG: (cell type enhanced, 261.0 nCPM)
- EXO1: (cell type enhanced, 33.8 nCPM)
- EXOC3L2: (cell type enhanced, 80.4 nCPM)
- EXOC3L4: (cell type enhanced, 61.8 nCPM)
- F13A1: (group enriched, 1242.5 nCPM)
- F2RL3: (group enriched, 61.8 nCPM)
- FAM117A: (cell type enhanced, 255.4 nCPM)
- FAM124B: (group enriched, 167.6 nCPM)
- FANCD2: (cell type enhanced, 69.7 nCPM)
- FANCI: (group enriched, 137.4 nCPM)
- FASTKD5: (group enriched, 12.4 nCPM)
- FBXO43: (cell type enhanced, 12.4 nCPM)
- FBXW9: (cell type enhanced, 123.6 nCPM)
- FCER1G (Fc epsilon receptor Ig): (cell type enhanced, 1316.7 nCPM)
- FERMT3: (group enriched, 2225.4 nCPM)
- FHOD1: (cell type enhanced, 74.2 nCPM)
- FKBP1B (FKBP prolyl isomerase 1B): (group enriched, 383.3 nCPM)
- FLI1 (Fli-1 proto-oncogene, ETS transcription factor): (cell type enhanced, 736.7 nCPM)
- FOXM1: (cell type enhanced, 48.5 nCPM)
- FREM1 (FRAS1 related extracellular matrix 1): (cell type enhanced, 508.4 nCPM)
- GAB3: (cell type enhanced, 217.8 nCPM)
- GATA1: (group enriched, 315.3 nCPM)
- GATA2 (GATA binding protein 2): (cell type enhanced, 268.3 nCPM)
- GCSAML: (cell type enhanced, 117.5 nCPM)
- GDPD1 (glycerophosphodiester phosphodiesterase domain containing 1): (cell type enhanced, 71.5 nCPM)
- GFI1B: (group enriched, 327.6 nCPM)
- GINS1: (cell type enhanced, 48.8 nCPM)
- GINS4: (cell type enhanced, 28.2 nCPM)
- GIPC3: (cell type enhanced, 24.7 nCPM)
- GMFG: (cell type enhanced, 908.7 nCPM)
- GNAZ: (group enriched, 247.3 nCPM)
- GNG8: (group enriched, 92.7 nCPM)
- GOLGA8O: (cell type enhanced, 2.6 nCPM)
- GP1BA: (group enriched, 185.4 nCPM)
- GP5: (group enriched, 18.5 nCPM)
- GPR3: (cell type enhanced, 6.2 nCPM)
- GPSM3: (cell type enhanced, 18.5 nCPM)
- GPX1: (cell type enhanced, 68.0 nCPM)
- GPX7: (cell type enhanced, 55.6 nCPM)
- GSTO1 (glutathione S-transferase omega 1): (cell type enhanced, 1483.6 nCPM)
- GTSE1: (cell type enhanced, 68.4 nCPM)
- GUCY1B1: (cell type enhanced, 717.1 nCPM)
- H1-3: (cell type enhanced, 275.6 nCPM)
- H1-4: (cell type enhanced, 202.6 nCPM)
- H1-5: (group enriched, 312.7 nCPM)
- H2AC11: (cell type enhanced, 123.1 nCPM)
- H2AC12: (cell type enhanced, 85.2 nCPM)
- H2AC13: (group enriched, 49.9 nCPM)
- H2AC14: (group enriched, 227.1 nCPM)
- H2AC15: (cell type enhanced, 53.1 nCPM)
- H2AC16: (group enriched, 148.2 nCPM)
- H2AC17 (H2A clustered histone 17): (group enriched, 140.4 nCPM)
- H2AC20: (cell type enhanced, 158.6 nCPM)
- H2AC21: (cell type enhanced, 33.6 nCPM)
- H2AC4: (cell type enhanced, 20.0 nCPM)
- H2BC10: (cell type enhanced, 11.4 nCPM)
- H2BC12: (cell type enhanced, 24.7 nCPM)
- H2BC13 (H2B clustered histone 13): (group enriched, 20.7 nCPM)
- H2BC14: (group enriched, 15.9 nCPM)
- H2BC17: (cell type enhanced, 18.0 nCPM)
- H2BC3 (H2B clustered histone 3): (group enriched, 24.4 nCPM)
- H2BC7: (cell type enhanced, 55.7 nCPM)
- H2BC9: (cell type enhanced, 51.6 nCPM)
- H3-3A: (cell type enhanced, 500.7 nCPM)
- H3C11 (H3 clustered histone 11): (group enriched, 22.6 nCPM)
- H3C2: (cell type enhanced, 189.5 nCPM)
- H3C3: (cell type enhanced, 36.7 nCPM)
- H3C7 (H3 clustered histone 7): (group enriched, 54.4 nCPM)
- H3C8: (group enriched, 62.6 nCPM)
- H4C1: (cell type enhanced, 17.3 nCPM)
- H4C13: (group enriched, 8.0 nCPM)
- H4C3: (cell type enhanced, 2064.6 nCPM)
- H4C4 (H4 clustered histone 4): (group enriched, 34.6 nCPM)
- H4C5: (cell type enhanced, 48.2 nCPM)
- H4C6: (cell type enhanced, 13.4 nCPM)
- H4C9: (cell type enhanced, 13.2 nCPM)
- HACD4: (cell type enhanced, 173.1 nCPM)
- HBQ1: (cell type enhanced, 80.4 nCPM)
- HCST: (cell type enhanced, 302.9 nCPM)
- HDGF: (cell type enhanced, 408.0 nCPM)
- HDHD2: (cell type enhanced, 92.7 nCPM)
- HELLS: (cell type enhanced, 117.4 nCPM)
- HINT2: (cell type enhanced, 24.7 nCPM)
- HJURP: (cell type enhanced, 36.2 nCPM)
- HMGB1P1: (group enriched, 61.8 nCPM)
- HMGN1: (cell type enhanced, 2039.9 nCPM)
- HMMR: (cell type enhanced, 115.9 nCPM)
- HNRNPUL2: (cell type enhanced, 10.4 nCPM)
- HTR1F: (group enriched, 1766.4 nCPM)
- HTR2A: (cell type enhanced, 24.7 nCPM)
- HTRA2: (cell type enhanced, 111.3 nCPM)
- ICAM4: (cell type enhanced, 36.7 nCPM)
- IFI27L2: (cell type enhanced, 513.1 nCPM)
- IGSF10: (cell type enhanced, 117.5 nCPM)
- ILK: (cell type enhanced, 834.5 nCPM)
- INKA1: (cell type enhanced, 148.4 nCPM)
- INO80B: (cell type enhanced, 6.2 nCPM)
- ISCA1: (cell type enhanced, 408.0 nCPM)
- ITGA4: (cell type enhanced, 675.4 nCPM)
- ITGB1BP2: (cell type enhanced, 6.2 nCPM)
- KCNE3: (cell type enhanced, 98.9 nCPM)
- KCNQ5: (cell type enhanced, 1102.3 nCPM)
- KIF11: (group enriched, 90.1 nCPM)
- KIF14: (cell type enhanced, 66.3 nCPM)
- KIF15: (group enriched, 36.6 nCPM)
- KIF18A: (cell type enhanced, 79.7 nCPM)
- KIF18B: (cell type enhanced, 40.1 nCPM)
- KIF2A: (group enriched, 457.4 nCPM)
- KIF4A: (cell type enhanced, 62.2 nCPM)
- KIFC1: (cell type enhanced, 19.6 nCPM)
- KLF1: (group enriched, 146.4 nCPM)
- KNL1: (cell type enhanced, 120.0 nCPM)
- LAMTOR1: (cell type enhanced, 1199.2 nCPM)
- LBX2: (cell type enhanced, 12.4 nCPM)
- LDB1 (LIM domain binding 1): (cell type enhanced, 91.4 nCPM)
- LGALSL: (cell type enhanced, 630.5 nCPM)
- LIMS1: (cell type enhanced, 3795.5 nCPM)
- LMO2: (cell type enhanced, 385.1 nCPM)
- LOC122539214: (cell type enhanced, 6.2 nCPM)
- LTBP1: (cell type enhanced, 1987.3 nCPM)
- LYL1: (group enriched, 500.7 nCPM)
- MARCHF2: (group enriched, 506.9 nCPM)
- MATR3: (cell type enhanced, 12.4 nCPM)
- MAZ: (cell type enhanced, 18.5 nCPM)
- MCM10: (cell type enhanced, 62.8 nCPM)
- MCM2: (cell type enhanced, 62.7 nCPM)
- MCM3: (cell type enhanced, 175.8 nCPM)
- MCM4: (cell type enhanced, 134.0 nCPM)
- MCM6 (minichromosome maintenance complex component 6): (cell type enhanced, 112.6 nCPM)
- MED12L: (cell type enhanced, 2142.2 nCPM)
- MFNG: (cell type enhanced, 173.1 nCPM)
- MFSD2B: (cell type enhanced, 60.2 nCPM)
- MIF4GD: (cell type enhanced, 136.0 nCPM)
- MINPP1: (group enriched, 121.1 nCPM)
- MKI67: (cell type enhanced, 312.5 nCPM)
- MLC1: (cell type enhanced, 68.3 nCPM)
- MPIG6B: (group enriched, 18.5 nCPM)
- MPL: (group enriched, 44.2 nCPM)
- MPP1: (cell type enhanced, 463.6 nCPM)
- MSANTD7: (group enriched, 6.2 nCPM)
- MYB: (cell type enhanced, 314.5 nCPM)
- MYCBP: (cell type enhanced, 24.7 nCPM)
- MYCT1: (group enriched, 131.3 nCPM)
- MYL12A: (cell type enhanced, 3659.5 nCPM)
- MYL6 (myosin light chain 6): (cell type enhanced, 10292.4 nCPM)
- NAA38: (cell type enhanced, 3078.4 nCPM)
- NAT8B: (cell type enhanced, 98.9 nCPM)
- NCAPG: (cell type enhanced, 65.1 nCPM)
- NCAPH: (cell type enhanced, 59.8 nCPM)
- NCKIPSD: (cell type enhanced, 68.0 nCPM)
- NDC80: (cell type enhanced, 62.0 nCPM)
- NDUFAF3: (cell type enhanced, 816.0 nCPM)
- NFE2: (cell type enhanced, 210.2 nCPM)
- NINJ2: (cell type enhanced, 123.6 nCPM)
- NMI (N-myc and STAT interactor): (cell type enhanced, 160.7 nCPM)
- NT5M: (group enriched, 222.5 nCPM)
- NUDT1: (cell type enhanced, 340.0 nCPM)
- OR2AJ1: (group enriched, 6.2 nCPM)
- OR2T8: (cell type enhanced, 12.4 nCPM)
- OR4D1: (cell type enhanced, 6.2 nCPM)
- OR56B2: (cell type enhanced, 1.1 nCPM)
- ORC1: (cell type enhanced, 23.5 nCPM)
- ORC6: (cell type enhanced, 67.6 nCPM)
- OST4: (cell type enhanced, 3195.9 nCPM)
- P2RX5: (cell type enhanced, 1.3 nCPM)
- P2RY14: (cell type enhanced, 234.0 nCPM)
- PARPBP: (cell type enhanced, 80.2 nCPM)
- PARVB: (cell type enhanced, 1193.1 nCPM)
- PDGFB: (cell type enhanced, 136.0 nCPM)
- PDLIM1 (PDZ and LIM domain 1): (cell type enhanced, 2083.2 nCPM)
- PDLIM7: (cell type enhanced, 321.4 nCPM)
- PDZD8: (cell type enhanced, 1099.2 nCPM)
- PF4: (group enriched, 939.6 nCPM)
- PF4V1: (group enriched, 544.0 nCPM)
- PFN1 (profilin 1): (cell type enhanced, 4642.4 nCPM)
- PHTF1: (cell type enhanced, 661.9 nCPM)
- PIEZO2: (cell type enhanced, 220.0 nCPM)
- PIMREG: (cell type enhanced, 12.8 nCPM)
- PKIG: (cell type enhanced, 400.4 nCPM)
- PLCXD1: (cell type enhanced, 87.2 nCPM)
- PLEK (pleckstrin): (group enriched, 6979.0 nCPM)
- PNMT: (cell type enhanced, 163.3 nCPM)
- POLE2: (cell type enhanced, 134.5 nCPM)
- POLQ: (cell type enhanced, 110.8 nCPM)
- PPBP: (group enriched, 49.5 nCPM)
- PPIF: (cell type enhanced, 772.7 nCPM)
- PPP1R14A: (cell type enhanced, 1156.0 nCPM)
- PPP3R1: (cell type enhanced, 24.7 nCPM)
- PRC1 (protein regulator of cytokinesis 1): (cell type enhanced, 48.4 nCPM)
- PRKAR2B: (cell type enhanced, 1075.6 nCPM)
- PRR11: (cell type enhanced, 40.5 nCPM)
- PRR7: (cell type enhanced, 123.6 nCPM)
- PRSS57: (cell type enhanced, 137.5 nCPM)
- PSTPIP2: (cell type enhanced, 408.0 nCPM)
- PTGER1: (group enriched, 12.4 nCPM)
- PTGES3L: (cell type enhanced, 6.2 nCPM)
- PTGES3L-AARSD1: (group enriched, 6.2 nCPM)
- PTH2: (group enriched, 6.2 nCPM)
- RAB27B: (cell type enhanced, 933.4 nCPM)
- RAB32: (cell type enhanced, 463.6 nCPM)
- RAB33A: (cell type enhanced, 86.5 nCPM)
- RAB37: (cell type enhanced, 136.0 nCPM)
- RAB3C: (cell type enhanced, 241.1 nCPM)
- RAB6B: (cell type enhanced, 160.7 nCPM)
- RAB8A: (cell type enhanced, 364.7 nCPM)
- RAC2: (cell type enhanced, 321.4 nCPM)
- RALB: (cell type enhanced, 358.5 nCPM)
- RAP1B: (cell type enhanced, 3937.7 nCPM)
- RASGRP2: (group enriched, 636.7 nCPM)
- RBM38: (cell type enhanced, 234.9 nCPM)
- RBPMS2: (cell type enhanced, 420.4 nCPM)
- RECQL: (cell type enhanced, 148.4 nCPM)
- RGS10: (cell type enhanced, 1551.6 nCPM)
- RGS18: (group enriched, 2577.7 nCPM)
- RGS19: (cell type enhanced, 111.3 nCPM)
- RHOF: (cell type enhanced, 358.5 nCPM)
- RNASEH2A: (cell type enhanced, 12.4 nCPM)
- RNF130 (ring finger protein 130): (cell type enhanced, 1592.7 nCPM)
- RNF220: (group enriched, 1149.7 nCPM)
- RNPEPL1: (cell type enhanced, 160.7 nCPM)
- RSU1: (cell type enhanced, 995.2 nCPM)
- RUFY4: (cell type enhanced, 12.4 nCPM)
- RYR3: (cell type enhanced, 1227.4 nCPM)
- SALL2: (cell type enhanced, 24.7 nCPM)
- SAMD14: (cell type enhanced, 234.9 nCPM)
- SAXO6: (cell type enhanced, 98.9 nCPM)
- SDHAF2: (cell type enriched, 12.4 nCPM)
- SEMA7A: (group enriched, 6.2 nCPM)
- SH3BGRL3 (SH3 domain binding glutamate rich protein like 3): (cell type enhanced, 6058.0 nCPM)
- SKA1 (spindle and kinetochore associated complex subunit 1): (cell type enhanced, 3.4 nCPM)
- SKA3: (cell type enhanced, 36.1 nCPM)
- SLA2: (cell type enhanced, 166.9 nCPM)
- SLC24A3: (cell type enhanced, 956.1 nCPM)
- SLC35A3: (cell type enhanced, 12.4 nCPM)
- SLC35D3: (group enriched, 49.5 nCPM)
- SLC39A3: (cell type enhanced, 4.3 nCPM)
- SLC44A1: (group enriched, 1004.7 nCPM)
- SMC2: (cell type enhanced, 187.1 nCPM)
- SMIM1: (group enriched, 537.8 nCPM)
- SMN1: (cell type enhanced, 12.4 nCPM)
- SNCA: (group enriched, 1366.1 nCPM)
- SOS1: (cell type enhanced, 1356.1 nCPM)
- SPIN2A: (cell type enhanced, 12.4 nCPM)
- SPN: (cell type enhanced, 9.8 nCPM)
- SPNS3: (cell type enhanced, 49.5 nCPM)
- SPSB4: (cell type enhanced, 55.6 nCPM)
- SPX: (cell type enhanced, 531.6 nCPM)
- SRC: (cell type enhanced, 173.1 nCPM)
- SRXN1: (cell type enhanced, 6.2 nCPM)
- ST6GAL2: (cell type enhanced, 149.0 nCPM)
- ST8SIA6: (cell type enhanced, 601.1 nCPM)
- STRN4: (cell type enhanced, 154.5 nCPM)
- SUMO3: (cell type enhanced, 426.5 nCPM)
- SUSD3: (cell type enhanced, 117.5 nCPM)
- TACC3: (cell type enhanced, 197.8 nCPM)
- TADA3: (cell type enhanced, 222.5 nCPM)
- TAF10: (cell type enhanced, 204.0 nCPM)
- TAGLN2: (cell type enhanced, 2330.5 nCPM)
- TAL1: (cell type enhanced, 142.2 nCPM)
- TBXA2R: (cell type enhanced, 92.7 nCPM)
- TCEA2: (cell type enhanced, 197.8 nCPM)
- TCEAL8: (cell type enhanced, 358.5 nCPM)
- TEC: (cell type enhanced, 353.8 nCPM)
- TESPA1: (cell type enhanced, 168.6 nCPM)
- TFR2: (cell type enhanced, 125.9 nCPM)
- TGFB1: (cell type enhanced, 822.2 nCPM)
- TGFB1I1: (cell type enhanced, 593.4 nCPM)
- TICRR: (cell type enhanced, 20.2 nCPM)
- TLN1: (group enriched, 2812.6 nCPM)
- TM6SF1: (cell type enhanced, 105.1 nCPM)
- TMEM276: (cell type enhanced, 6.2 nCPM)
- TMSB15A: (cell type enhanced, 74.2 nCPM)
- TMSB4X: (cell type enhanced, 73790.0 nCPM)
- TOE1: (cell type enhanced, 49.5 nCPM)
- TOMM40L: (cell type enhanced, 30.9 nCPM)
- TOP2A: (cell type enhanced, 334.6 nCPM)
- TPM3: (cell type enhanced, 1446.5 nCPM)
- TPM4: (cell type enhanced, 4036.6 nCPM)
- TPX2: (cell type enhanced, 157.6 nCPM)
- TREML2: (cell type enhanced, 18.5 nCPM)
- TRMT1: (cell type enhanced, 173.1 nCPM)
- TRPC6: (cell type enhanced, 129.9 nCPM)
- TSPAN32: (cell type enhanced, 85.4 nCPM)
- TTC27: (cell type enhanced, 309.0 nCPM)
- TTK: (cell type enhanced, 661.4 nCPM)
- TUBA1B: (cell type enhanced, 2862.1 nCPM)
- TUBA1C: (cell type enhanced, 1285.8 nCPM)
- TUBA4A: (cell type enhanced, 982.9 nCPM)
- TYMS: (cell type enhanced, 335.1 nCPM)
- UBA7: (group enriched, 105.1 nCPM)
- UBASH3A: (cell type enhanced, 18.5 nCPM)
- UBE2C: (cell type enhanced, 680.0 nCPM)
- UBE2F (ubiquitin conjugating enzyme E2 F (putative)): (cell type enhanced, 61.8 nCPM)
- UBE2NL: (group enriched, 6.2 nCPM)
- UBL4A (ubiquitin like 4A): (group enriched, 210.2 nCPM)
- UQCRHL: (cell type enhanced, 18.5 nCPM)
- UROD: (cell type enhanced, 426.5 nCPM)
- VASP: (cell type enhanced, 1112.7 nCPM)
- VBP1: (cell type enhanced, 222.5 nCPM)
- VWDE: (cell type enhanced, 72.4 nCPM)
- WASH6P: (cell type enhanced, 75.0 nCPM)
- WDHD1: (cell type enhanced, 95.1 nCPM)
- WDR76: (cell type enhanced, 62.4 nCPM)
- WFDC1 (WAP four-disulfide core domain 1): (cell type enhanced, 173.1 nCPM)
- XRCC2: (cell type enhanced, 101.9 nCPM)
- YIF1B (Yip1 interacting factor homolog B, membrane trafficking protein): (cell type enhanced, 148.4 nCPM)
- YWHAH: (group enriched, 1013.8 nCPM)
- ZFPM1: (cell type enhanced, 191.2 nCPM)
- ZGLP1: (cell type enhanced, 49.5 nCPM)
- ZNF257: (cell type enhanced, 55.6 nCPM)
- ZNF385D: (cell type enhanced, 2487.3 nCPM)
- ZNF544: (cell type enhanced, 18.5 nCPM)
- ZNF572: (cell type enhanced, 6.2 nCPM)
- ZNF724: (cell type enhanced, 12.4 nCPM)
- ZNF730: (cell type enhanced, 53.5 nCPM)
- ZNF804A: (cell type enhanced, 584.4 nCPM)
- ZNF804B: (cell type enhanced, 319.4 nCPM)
- ZYX: (cell type enhanced, 37.1 nCPM)

Gene class: Elevated expression in Megakaryocytes (cell type group)
